Organism: Gallus gallus
Source: Gene Ontology annotations
Aspect: biological process
Evidence codes: IBA biological aspect of ancestor

Genes annotated directly: involved in, IBA (4):
- GUCY1B3 (guanylate cyclase 1 soluble subunit beta)
- GUCY1B4 (guanylate cyclase 1, soluble, beta 4)
- GUCY1A3 (guanylate cyclase 1 soluble subunit alpha)
- GUCY1A2 (guanylate cyclase 1 soluble subunit alpha 2)

Further genes annotated to more specific terms (91):
- ADO (2-aminoethanethiol dioxygenase)
- TMEM199 (transmembrane protein 199)
- UBQLN1 (ubiquilin 1)
- ANGPT4 (angiopoietin 4)
- TGFB2 (transforming growth factor beta 2)
- TGFBR2 (transforming growth factor beta receptor 2)
- LOXL2 (lysyl oxidase like 2)
- TWIST1 (twist family bHLH transcription factor 1)
- ARNT (aryl hydrocarbon receptor nuclear translocator)
- MTOR (mechanistic target of rapamycin)
- NOTCH1 (notch 1)
- ATP6V1A (ATPase H+ transporting V1 subunit A)
- HSP90B1 (heat shock protein 90 beta family member 1)
- WTIP (WT1 interacting protein)
- ATG7 (autophagy related 7)
- ADA (adenosine deaminase)
- MMP2 (matrix metallopeptidase 2)
- GATA6 (GATA binding protein 6)
- PLOD1 (procollagen-lysine, 2-oxoglutarate 5-dioxygenase 1)
- FAM162BL (family with sequence similarity 162 member B like)
- FAS (Fas cell surface death receptor)
- ACAA2 (acetyl-CoA acyltransferase 2)
- ADAM8 (ADAM metallopeptidase domain 8)
- CBFA2T3 (CBFA2/RUNX1 translocation partner 3)
- NFE2L2 (nuclear factor, erythroid 2 like 2)
- NDRG1 (N-myc downstream regulated 1)
- SIRT1 (sirtuin 1)
- KCNMA1 (potassium calcium-activated channel subfamily M alpha 1)
- OPRD1 (opioid receptor delta 1)
- TGFB3 (transforming growth factor beta 3)
- TM9SF4 (transmembrane 9 superfamily member 4)
- PLOD2 (procollagen-lysine,2-oxoglutarate 5-dioxygenase 2)
- CHRNA4 (cholinergic receptor nicotinic alpha 4 subunit)
- NARFL (nuclear prelamin A recognition factor like)
- NPPC (natriuretic peptide C)
- HP1BP3 (heterochromatin protein 1 binding protein 3)
- FUNDC1 (FUN14 domain containing 1)
- COX16 (COX16, cytochrome c oxidase assembly homolog)
- A0A8V1A7Z6
- RYR2 (ryanodine receptor 2)
- SRF (serum response factor)
- P4HB (prolyl 4-hydroxylase subunit beta)
- HIF1A (hypoxia inducible factor 1 alpha subunit)
- FAM162A (family with sequence similarity 162 member A)
- NDUFS2 (NADH:ubiquinone oxidoreductase core subunit S2)
- RGCC (regulator of cell cycle)
- CXCR4 (C-X-C motif chemokine receptor 4)
- ASCL2 (achaete-scute family bHLH transcription factor 2)
- EGLN3 (egl-9 family hypoxia inducible factor 3)
- REST (RE1 silencing transcription factor)
- ADAM17 (ADAM metallopeptidase domain 17)
- PGF (placental growth factor)
- VEGFC (vascular endothelial growth factor C)
- CAV1 (caveolin 1)
- SFRP1 (secreted frizzled related protein 1)
- TH (tyrosine hydroxylase)
- DDIT4 (DNA damage inducible transcript 4)
- TERT (telomerase reverse transcriptase)
- PINK1 (PTEN induced putative kinase 1)
- EGLN1 (egl-9 family hypoxia inducible factor 1)
- CHRNA7 (cholinergic receptor nicotinic alpha 7 subunit)
- MYC (v-myc avian myelocytomatosis viral oncogene homolog)
- MYOCD (myocardin)
- ALKBH5 (alkB, alkylation repair homolog 5 (E. coli))
- TBL2 (transducin (beta)-like 2)
- ATP6V0D1 (ATPase H+ transporting V0 subunit d1)
- ATF2 (activating transcription factor 2)
- PLEKHN1 (pleckstrin homology domain containing, family N member 1)
- AQP1 (aquaporin 1)
- LOC101748756 (ryanodine receptor 1-like)
- ATP6V1G1 (ATPase H+ transporting V1 subunit G1)
- ITPR2 (inositol 1,4,5-trisphosphate receptor type 2)
- CPEB2 (cytoplasmic polyadenylation element binding protein 2)
- LONP1 (lon peptidase 1, mitochondrial)
- MMP7 (matrix metallopeptidase 7)
- NKX3-1 (NK3 homeobox 1)
- ITPR1 (inositol 1,4,5-trisphosphate receptor type 1)
- PDK1 (pyruvate dehydrogenase kinase 1)
- VEGFA (vascular endothelial growth factor A)
- GLTSCR2 (glioma tumor suppressor candidate region gene 2)
- SIRT2 (sirtuin 2)
- NOS1 (nitric oxide synthase 1)
- ATP6V0A2 (ATPase H+ transporting V0 subunit a2)
- MDM2 (MDM2 proto-oncogene)
- BNIP3 (BCL2 interacting protein 3)
- CHRNB2 (cholinergic receptor nicotinic beta 2 subunit)
- EP300 (E1A binding protein p300)
- ARNT2 (aryl hydrocarbon receptor nuclear translocator 2)
- FOXO1 (forkhead box O1)
- FABP1 (fatty acid binding protein 1)
- LIMD1 (LIM domains containing 1)

GO term: response to oxygen levels
Any process that results in a change in state or activity of a cell or an organism (in terms of movement, secretion, enzyme production, gene expression, etc.) as a result of a stimulus reflecting the presence, absence, or concentration of oxygen.
Identifier: GO:0070482
Parent terms: is a response to abiotic stimulus
Child terms with annotated genes: detection of oxygen (2); response to decreased oxygen levels (81); response to increased oxygen levels (9); cellular response to oxygen levels (48)
